# periventricular stratum of r8BM

Organism: Mus musculus (genes given as human orthologs)
Source: Harmonizome dataset Allen Brain Atlas Adult Mouse Brain Tissue Gene Expression Profiles
Set type: tissue
Association: gene-tissue associations by differential expression of gene across tissues
Measurement: gene expression by in situ hybridization

High expression (881):
PTGES3, RNFT2, EEF1A1, RTL5, DNM1L, PSMA7, HSPA9, GBF1, CISD3, KCTD10, MRPL11, STAM, ZC2HC1C, SF3A3, PNRC1, SACK1E, PSMB7, FBXW8, POLR2B, DNTTIP2, TUBB1, BRAF, TRAPPC1, SH3BP5L, UGCG,
PSMC3, RTKN, RNF151, DDX1, TSPAN17, PLXNA3, MORF4L2, LDLR, HSPD1, PLEKHB2, FGGY, PDSS2, TSLIG1, PRDM4, MPHOSPH8, FAU, ACADL, TIGAR, EDIL3, TRAPPC8, MTMR3, ABCC5, SLC25A30, PGAM1, COX5A,
CHMP1A, LETM1, UTP3, JAK1, SGCB, CCDC81, GAN, NOX1, MRPS25, CAPN1, SLC7A14, SLC44A2, ATP5MF, TNK2, CARD19, CDC25A, PPP1R13B, CNOT6, CFAP69, MIA2, SACM1L, OCIAD1, AQP9, PKDREJ, NDUFC1,
CSNK1G2, SPRYD3, DCDC1, ACLY, MRPL35, ASNSD1, SNX32, PALM3, DOK1, DNTTIP1, SCRN3, METAP1, FH, ENDOG, GRIPAP1, STRAP, CCT6A, ITPRIP, TEX26, C8orf74, CLYBL, SLC25A46, CRIPT, SNX22, NDUFA9,
ADAMTS6, GOT1, MAP1S, IQCH, TIMM23, ZNF622, DDRGK1, ABHD12, WFIKKN1, INSRR, PSEN1, TSHZ2, KIF1A, NDUFB6, PRXL2B, DMAC2, ISCU, GPC1, RDX, S100A10, LIPI, CCDC61, CAPN7, ANTKMT, PRSS56,
OPA1, WDR45, NIPSNAP2, GPR82, THOC5, PDCD6, RB1CC1, MED21, PIP4P2, SACK1H, GAS2L1, PARVB, POLDIP2, OR51D1, TMPRSS11F, TM2D2, NCOA7, TRMT112, OR51T1, UHMK1, FITM2, COPS7A, NDUFB5, PPP1R3F, NFS1,
PRDM2, SUPT3H, PHB2, MSTO1, G3BP2, RHOV, MSL1, GRINA, NBR1, GEMIN7, PAFAH1B3, AP1M1, TIMM22, PEBP1, H1-8, RRM2B, UFD1, FDPS, NHS, GALNT12, ADAMTS10, TTC34, LRP11, NUDT12, SPINT4,
ARHGAP28, PHKB, GABRA6, PYGB, MAB21L2, ATP6V0A1, ALG1, HDDC2, VPREB3, FASTK, ZC2HC1A, COL13A1, MARS1, TTC21B, SYNC, LAPTM4B, IDH3B, CRH, VSX2, MAST2, DEXI, HFM1, MPDZ, COA3, RGS1,
SNRPA1, VIT, ZW10, ANO2, DNAJB7, COG5, CLTC, RAB2A, SLC38A9, TMEM14A, LAMB1, SEM1, CLDND1, RBM3, CERT1, MYOM3, FAAP100, RERG, MYH10, TMEM41B, GPI, TMEM126A, MTCH1, PSMD2, UBE3C,
TTC1, LYPLA1, FGFR2, SUOX, DCTD, TMEM192, MAP4K2, MYL12B, ACBD4, CDADC1, KCNA2, TCF19, ATMIN, BNIP3L, HECW1, PSMB1, ABCB8, KCNA5, DPYSL4, DCAF8, SLA, LINGO4, CYP51A1, PIK3CB, KRTCAP2,
TEDC2, BIVM, WT1, PLD4, COPS6, LAMA1, POLRMT, CARMIL2, BTRC, EME1, RIMS4, GPR137, OR13A1, GCNT3, SFN, FAM76B, ITGA11, L3HYPDH, ACKR4, COG6, FASN, HPS3, SLC22A3, C6orf163, CIBAR1,
KLHL11, PACRG, PCNP, ADRA2A, KANSL2, SKP2, TBC1D15, CDC50A, KCNG1, DGKQ, RNF41, ADRA1A, ME1, GNG11, MAP2K3, OR51E1, COX14, CYBC1, FOLR2, LDHD, RUNX3, MAGEE1, POLR2A, ATP6V1A, HSPB1,
TCERG1L, RAB39B, ACSM5, FOXI1, EXOG, SCN9A, SLC34A1, DRG2, TMCO1, NEFL, PDCD2, LOC101929469, NUDCD3, VPS37B, MAST4, OFD1, PTDSS1, DLEC1, ZNF616, TMEM87B, ENTPD2, CYTIP, TM9SF4, TEX264, KCNJ8,
ATP5MK, PORCN, SRD5A3, TYW1, GGA3, FXR1, TAS2R4, CATSPER2, LRP2BP, TLR2, ZFP2, FAM209B, NPHP4, NXN, BAZ2B, UBXN1, BECN1, VAPB, ASCC1, TPI1, HARS2, MROH1, PSME3IP1, CYB5B, CLCN6,
TMEM202, FKBP7, DHX29, CCDC32, TSPAN12, IKZF2, SGSM3, PNP, TSPYL5, SDHD, HSPH1, PSMF1, C9orf72, EIF3F, ESD, MED19, SLC45A3, IL17RC, COL24A1, SLC35B1, CDR2L, USO1, KRT40, MOB4, SERPINB2,
GFRA1, SLC9A7, RUNX1, PEDS1, HSPB8, PDE7A, UBQLN4, PDLIM2, UBR1, APOBR, NKAIN3, ATP8A2, USP5, TTC39B, PARP10, EVI5, MEOX1, TRAPPC4, PSMD12, NDUFA3, C17orf75, SUDS3, UBE4A, BICD2, CD164,
DERA, DTD1, GPATCH2L, CIP2A, FUNDC2, SMIM3, NCAPH2, STX7, COG7, ATPAF2, ATP6V1H, NSDHL, MSH6, DET1, NCOA4, RNF14, STK32A, ANKMY1, RPS28, ADAM19, TRAK1, KCNJ14, STARD4, LOC100129924, ZMAT3,
MAP9, GART, GABRR2, SDCBP, SEMA4F, STK33, POU4F1, SNAP23, PPP1R21, ATP5PO, C1GALT1C1, RBMS1, CIAO1, TLE5, SCARB1, NAA80, SELENOT, RETREG2, CRAT, GEM, ANXA5, RPL7L1, CDKN2B, LRRC34, AURKA,
CDC42EP5, IDH1, CTSB, NDUFA8, PSMD5, MGAT4B, ARMC6, TMF1, DNAH11, SNRPD2, TCHP, NTNG2, CTTNBP2NL, AARD, TTBK2, OR10C1, JAK2, PRKAG1, CUL9, GRIN3B, MRPL39, UROS, ABCC10, CRADD, SRPRA,
ATP10B, USF2, FRS3, EDEM1, DPH7, RPL31, ACTR1A, GCFC2, ERICH3, LRAT, UGGT1, SLC9D1, ACTR1B, SCN1A, HSD17B7, SELL, RAD52, ABCD4, TMC6, TIMM8A, SMAD1, CCDC177, SERPINA3, ANGPTL1, ANKRD35,
ACTN2, MMAA, TMEM185A, UTS2B, WWP1, PRDM10, SLC35B2, TRIM36, JKAMP, ITPR3, TIMD4, PNPLA7, ACKR1, PTPN18, FDFT1, PGM1, ITGA6, APLP2, ALKBH6, MPDU1, TLN1, PI4K2A, GPATCH2, CTTN, SULF1,
SEC24C, PPIL1, RTRAF, BMPR2, PSMG2, MYOCD, DYDC2, INSIG1, C1orf53, SYTL4, HPSE2, AGPAT3, OR10J5, F7, WDR75, PPP1R3A, RCC2, RSPH3, NT5M, CUZD1, ELOVL1, COX7B, ANO10, PLA1A, LNPK,
GYG1, UBE2G2, FARSB, MUS81, KCNK9, WDFY3, GTF3A, CCNH, NRP1, RNF115, AVL9, MMP27, ZFC3H1, SCOC, CEP57, SLC30A9, EMC9, LEMD3, CPTP, MGST2, GFRA3, NDUFAF5, ANXA4, BSCL2, SELENON,
LCN6, UBE2N, GPR37, NAT8, CABP7, MRPS22, MEIS3, KLHDC10, COPS9, ETFRF1, ACTR10, CGNL1, PTAFR, CAPSL, CXCL10, WDR1, IER3IP1, BCL2L1, DNAJA1, NCOR2, GINS3, LPAR3, CDH18, TRAF5, MAPK11,
PRSS35, CHP1, BTD, NPLOC4, MTHFR, MRPL19, GNMT, UBASH3A, ELP3, RUVBL1, GJD2, RPL23, AGO2, NLRP3, MET, EIF3L, EMC8, SEC24A, KRT31, SUPV3L1, SNX6, PPP2R2B, BABAM1, MICOS10, L3MBTL3,
PEX16, PAX5, CFL2, BDKRB2, LONP2, TBC1D5, NPR1, MOCS2, STC1, PLAAT3, SLC2A6, C1QTNF3, SPMIP3, FBXL17, GARS1, NDUFA1, SNRPD3, EPS15L1, SMAP2, IKBKG, ELOVL7, SCN8A, CNST, TOMM34, LAYN,
MAPRE1, TSSC4, VRTN, BCL2, SEPTIN7, WNT8B, KCNA1, DDR1, KIAA0930, RAB9A, LRRC14, CAB39, ZBTB48, GNPNAT1, SAE1, PARP9, EPPIN, DHRS13, TUBGCP6, PFN4, LHX5, PJA1, KLHL15, SLC33A1, AKR1C4,
GPR150, MEX3A, RAP1GAP, RNF145, PLGRKT, GZMK, CPSF2, ODAD2, NDUFB2, MECR, CSNK1D, SRP68, SPATC1L, RAB11FIP5, DDT, EXTL2, EML4, EIF3D, MARK1, GPATCH11, PELI3, PLK1, BPNT2, RBM44, MVB12A,
MRPL54, ELAC2, GLB1L2, VPS37A, MYDGF, PDCL3, UCN3, METTL26, SMU1, WNK1, SMARCA5, VDAC3, CCDC127, PDK4, PCDHB16, HPS4, BDP1, GP2, VPS26B, SYN3, MRPS18A, FMO4, FBXO27, EIF2S2, ARL5A,
PAQR4, ABI1, SNRPN, ZNF385A, FRRS1, ARHGAP44, IGSF3, PTCHD1, LMX1A, EMC10, TBC1D9B, GPRIN2, SETBP1, ADAMTSL2, ADAP1, SNRNP48, PACSIN1, PRPH, LMF1, MAP1B, CDYL2, PAK1IP1, DPPA4, BEX3, CLDN12,
DDX52, PBX1, C18orf54, FCF1, ATG2B, HADHB, CTNNBIP1, ABHD10, SLC27A4, ARHGDIG, ARHGAP12, ZC3H8, NUDCD1, HAX1, RIPOR3, MCF2, FOXK2, ITGB6, RBBP5, FREM1, RGS6, BMX, TSC22D3, TMEM150C, ACP6,
MAP2K7, ZNF516, LGALS1, RNF217, SERINC3, LOC100129361, ARMC7, MYOM2, LNX1, HSPA5, CD72, CEP126, AQP5, SIGLEC8, LGALS3BP, CCKAR, OXA1L, DIP2C, HYOU1, GRM6, DLX5, IPO4, UBA3, MCOLN1, ITGB1,
NLRP2, TMC7, RUSC2, DAD1, OSTN, TNFSF13B, F9, CCR6, DPY19L4, DENND5A, NOL3, ALG2, VDAC1, SELENOV, CEP43, BPIFB2, RFX1, KCNC3, NUDT14, MAP3K20, BMPER, ARL14EP, GREM2, MAN1B1, EPS8L3,
TMX2, SAMD10, GPR141, CNMD, ARL14, CLCN3, WDR70, CCT3, ANKRD55, RAVER1, THEM4, BCAS2, MAFG, KCNE2, PRCC, PARN, HELQ, MLF1, SLC35F2, POT1, PDK3, NEK9, ABHD17A, KDM4D, PPHLN1,
PM20D2, BCAS3, MBTPS2, BRSK1, ELF3, UBXN11, EFHD1, KDM2A, GTPBP4, TAAR6, ACE, TSGA10, TMEM62, PCMTD1, ATG12, RACK1, THTPA, GTPBP3, SLC35F6, SORD, POLR3K, HCN1, SMG1, AUH, FSTL3,
GPR75, MUSK, SSPOP, MTBP, TAS2R42, LMO4

Low expression (702):
TRIM47, CXCL17, ELAPOR1, FAM32A, ARAF, RSPH14, RPL27, GATD1, SELENOS, CPT1B, NHERF1, PRSS37, ZFP36, CDC40, MAPK7, USP30, BORCS7, NFE2, CPPED1, BANP, EXOC3L2, WIPI1, ACOT2, ZGRF1, TERT,
CD151, SP110, C9orf152, ZNF143, LRRC32, OLR1, GAS7, SUGCT, PTPN13, CSTPP1, CD40, CRYBG1, CIMIP6, CTDSPL2, PUS7, GFRA2, RRH, SLC25A21, SLC23A1, CSN3, LMCD1, TUFT1, IL24, POLE2, LSM1,
SMIM24, NAGS, MAD2L2, TBCCD1, PLA2G5, FBXO4, MARK3, THEM5, TBC1D8, LYRM2, DYNLRB2, ZGPAT, BROX, SLC16A11, SLC30A2, ARHGAP45, TPD52L3, IRF2, MBOAT2, B9D2, SEC14L2, SSH1, FAM167B, CPN1, SELPLG,
FAM89A, DERL1, CTRB2, FKRP, GSDMD, EGR1, FGFR4, ARHGAP33, DCTN2, CFAP95, HTRA4, DHX34, RNF135, RITA1, SPATA2L, BCAP29, RGL2, ICAM4, KRT13, TMEM116, MYLIP, ZNF436, FBH1, PDZD8, CDX1,
CRIP3, PDZD11, CTSA, TGM4, ESCO2, ZNF638, MDFI, CHTF8, POGK, DNASE2B, PARP8, LILRA5, RBM34, BMP15, RSF1, FGG, ZC3H12D, RAD54L2, SLC20A2, SLFN12L, MPP2, TEP1, LIPM, PIGL, TMC8,
IDO2, CTDNEP1, PXMP2, RICTOR, TEX13A, ALG8, CCNK, GGA1, ZC3H18, USP36, PLXND1, SIRT7, DCAKD, NEUROD2, DTX2, ETFBKMT, SPMIP5, TSSK2, PIGA, ZNF692, C1RL, ACE2, CWC27, CCDC198, NHEJ1,
ANKRD60, SLC35B3, GULP1, PRKCG, ITPKC, KLHL40, NKAPL, STK26, E2F7, SYNE1, ZMYND10, KCTD13, LRRC3B, AJUBA, TMEM154, TBR1, ATF7IP, OAF, AEBP2, CCDC12, HPSE, MTCL1, PIP5K1A, EMID1, FABP4,
CFAP107, RSPH6A, PDLIM4, XAB2, CIMIP5, GRXCR1, CIC, DNAJC17, REM2, ESPNL, TSC2, DGAT2, WFDC2, STARD6, COA5, SIX2, CD7, CDCA3, AGBL5, OR10P1, KIF3B, DLG4, RAPGEF3, KALRN, FCMR,
ATXN1, CFAP126, HIPK1, CDK5R2, SERPINA9, EIF2AK4, NADK2, CASP3, CDK7, EMSY, DVL2, PAPSS2, SOX14, LEMD2, ZWILCH, FAM133B, SMARCE1, LYPD1, SPHK2, ECE1, KCNJ9, C5AR2, PHKG1, UBR7, ELK4,
RPTN, TWSG1, ENPP1, LDB1, KCNK10, AQP3, CD6, TEX12, TMEM17, CCDC9, ASIC2, STXBP4, MORC1, MTG2, ZMIZ1, LRRC26, ZNF48, PREX1, CCDC181, BFSP2, MAGI2, PTPN21, TATDN2, STAMBP, ANKS4B,
BET1L, NUDT13, PCDH20, TBC1D10A, MED30, WWC2, CCDC158, FLOT1, OXCT1, SRRT, A4GNT, TMC3, KCNK5, TNNC1, MS4A2, TTC8, CLIP1, CASTOR1, RAI2, MOV10, LACTB2, ZC3H12A, TIA1, CLDN18, NNMT,
GASK1B, ARHGDIB, HDDC3, MYF6, RAD9B, IGFBP2, RCVRN, PLA2G1B, DPPA5, RIN1, MINDY4, CCNB2, RNF220, GLTPD2, TAS1R3, MAT2A, ACTL9, POPDC2, KCNIP3, RAPGEFL1, MINAR2, RGMB, MBD5, THAP7, KRT39,
RIPK2, TMEM174, NCF2, SCLY, CTSE, ZNF518B, VEGFA, XRCC1, CDC42BPA, SFTPD, SMAD7, FKBP14, ACSS1, GBA2, PSMC3IP, TPK1, LRRC2, LPXN, LARP4B, PI16, ZFP28, U2AF2, FAM47A, ZFP36L1, CDC42SE2,
CTSW, PI4KA, CHRNA9, DNMT3L, TDRD3, GTF2A1L, RBM28, USP27X, RHBDL3, DOCK5, TEK, FST, PCSK5, TMEM86A, AZGP1, CASZ1, SLCO2B1, SIGLEC10, MPIG6B, PRRT4, EN2, C1R, SATB2, LTBP4, AGXT,
DDX46, DNAJA3, NEMP1, ZHX3, ITGB3, IFI35, UPB1, COL9A2, ISL2, KCTD15, PLPP6, WWC1, ETV1, CRELD2, CXCR3, CTU1, MCCC2, CIRBP, ANG, CD68, SPMIP8, DENND1C, GLOD5, PEX10, GPR149,
INPP5B, NEK6, PCED1B, FNDC7, EMILIN1, DCAF15, TNFRSF17, TMEM209, KBTBD4, C10orf53, AGAP2, TP63, TRIL, PTPN23, CENPN, OR1L8, RAP2B, SOBP, DISC1, MCMDC2, SCAMP4, ZBTB46, TRIM35, DLGAP5, MAK16,
C1QTNF2, NYX, DIAPH3, IKBIP, MALT1, TMEM150A, ITGBL1, MAP3K21, NCAN, ARL13B, RASGEF1A, IQGAP3, POLR1D, TRIT1, KIAA1191, CALHM2, MLF2, SH3BP2, CNTROB, NAV2, GHDC, PHTF2, LHFPL4, HORMAD2, PSMB8,
LHPP, NCF1, TUB, NARF, DARS2, TNFRSF13C, STK11, ODF1, AHR, AGER, MANSC4, NCALD, CES3, EPS8L1, CCNB3, SPATA32, MED26, FADD, CREB3L4, EPB41L2, PLCL2, CLEC4M, NTN1, OR1B1, RAB40B,
PCM1, TRAF1, CHD3, ZAR1, SPTB, RAD51B, ENG, XIAP, NEIL3, ST6GALNAC1, RSL24D1, DIDO1, GUCY2C, CBX4, IL18R1, TAF6L, HOXB1, SERPINF2, ZNF319, AK5, TRIP13, TEX47, NONO, LNX2, MPRIP,
SVEP1, PRSS16, BRWD3, MACC1, SSH2, CAND2, METTL5, IP6K3, MNT, BEX4, RHOU, CYP4A22, ZNF275, BTNL2, EIF4EBP1, IFI44L, TRIM60, ARID3A, OSBPL10, SERBP1, ATXN7, HSBP1, LTV1, LRRC61, PTPRN2,
UBP1, CHL1, INPP5D, PRM3, CTCF, HLA-A, SYK, TMEM121B, CLPSL2, VOPP1, SSR3, MAP3K12, MPLKIP, RABIF, UPP1, HRH3, FBXO43, CSPG4, DPF1, TSPO2, SASH3, CYREN, PSIP1, SEMA3F, PMM2,
IGFBP4, MED28, MEF2A, MAFB, IGF2BP2, EID2B, POLR1G, NQO2, GDPGP1, DUSP5, HSD17B4, ING4, NPL, SLC30A4, ASIC1, PGM5, CCDC110, CCDC148, THAP11, CHRM1, FOXJ3, ABHD13, OR4B1, RADX, C1orf56,
ST3GAL2, PEX7, RFX2, RMI1, ASAH1, ARG2, ABL1, TMEM108, TOX3, PHF1, PCDHB15, NAT14, FILIP1L, C21orf91, FXN, TERB2, SECISBP2, SLC39A4, RAD21, CERS6, CCDC39, DOLPP1, TEKT3, UTP11, WDR37,
COQ10B, ZMYND11, RNF180, DHRS3, LRFN4, ECD, MMP25, MSX2, PER2, MOB1A, SYT5, CCAR2, SARS1, SERPINE1, IFRD1, DGKH, TIMMDC1, ALX4, CDHR5, MYO5C, RRAGD, POMGNT1, MTMR2, CST6, VSIG4,
MAZ, PLPPR4, MUC6, SLC39A8, HNRNPM, FAM13C, THBS1, GMPR2, SAR1A, HOXA10, CHDH, CDIN1, TIPE2, ITK, CACNA1D, RCN3, KCNC1, ICAM2, CDK10, EPHA5, ZNF471, GDPD2, METTL25B, MXD4, MMP20,
FBXL3, LRRC39, AMER3, NLRC3, AIRIM, ISCA1, MICAL2, PHYHIP, UBE2I, GRB7, SLC26A4, DNAJB5, CD3D, ATG4C, TOP1MT, LMLN, PTPRK, SAXO5, SPRED1, GFI1, GATB, NAA35, ZBTB44, GDF6, BAZ1B,
NSMCE4A, MOS, TRAM1, S100G, ZNF496, GAPVD1, PHLDA1, ARR3, USP37, CHMP4C, SOWAHA, URI1, MYOG, PDXP, ZNF467, NCEH1, CAPG, ZNF366, MED13L, SEBOX, ELMOD2, S100A8, SETD1A, CBX1, U2SURP,
MED13, SIGLEC1, FOXRED2, HTRA3, SPEM2, PCDHGA9, ETV2, MAN1A2, INSIG2, SYNGR2, CHD8, CCDC125, TRIM31, LINGO3, EIF2AK3, GALNT13, RTN1, ECHDC1, FTSJ1, FERD3L, C3orf70, MPV17L2, MLPH, GTSF1, EDN3,
SLC28A1, LIAT1
